Organism: Homo sapiens
Source: Probes & Drugs

Targets (5):
- COQ8A (coenzyme Q8A): inhibitor; biochemical pActivity 5.86
- IRAK3 (interleukin 1 receptor associated kinase 3): inhibitor; biochemical pActivity 6.14
- LIMK1 (LIM domain kinase 1): inhibitor; biochemical pActivity 5.73
- NEK1 (NIMA related kinase 1): inhibitor; biochemical pActivity 5.67
- NUAK2 (NUAK family kinase 2): inhibitor; biochemical pActivity 5.81

Compound: GSK1379753A
